WAY-239499
Homo sapiens, Probes & Drugs

Targets (4):
- ALDH1A1 (aldehyde dehydrogenase 1 family member A1): biochemical pActivity 4.6
- HPGD (15-hydroxyprostaglandin dehydrogenase): biochemical pActivity 4.85
- LMNA (lamin A/C): biochemical pActivity 5.25
- RORC (RAR related orphan receptor C): biochemical pActivity 4.45
